Organism: Mus musculus
Source: TFLink, small-scale evidence

Targets (14):
- Acvr1 (activin A receptor, type 1): inferred by curator [TRRUST]; PMID 18007025, 29087512
- Angptl4 (angiopoietin-like 4): chromatin immunoprecipitation assay, inferred by curator [GTRD, TRRUST]; PMID 20378851, 15190076, 29087512, 27924024
- Dand5 (DAN domain family member 5, BMP antagonist): inferred by curator [TRRUST]; PMID 29087512, 16876120
- Foxo1 (forkhead box O1): inferred by curator [TRRUST]; PMID 18308721, 29087512
- Gys2 (glycogen synthase 2): inferred by curator [TRRUST]; PMID 29087512, 17437057
- Insig1 (insulin induced gene 1): inferred by curator [TRRUST]; PMID 29087512, 18627005
- Lpl (lipoprotein lipase): inferred by curator [TRRUST]; PMID 29087512, 10634806
- Ncor2 (nuclear receptor co-repressor 2): inferred by curator [TRED]; PMID 17202159
- Pdk4 (pyruvate dehydrogenase kinase, isoenzyme 4): chromatin immunoprecipitation assay, inferred by curator [GTRD, TRRUST]; PMID 27924024, 18308721, 29087512, 19435887
- Pparg (peroxisome proliferator activated receptor gamma): inferred by curator [TRRUST]; PMID 10926831, 29087512
- Slc25a20 (solute carrier family 25 (mitochondrial carnitine/acylcarnitine translocase), member 20): chromatin immunoprecipitation assay, inferred by curator [GTRD, TRRUST]; PMID 29087512, 27924024, 19577614
- Sp1 (trans-acting transcription factor 1): inferred by curator [TRRUST]; PMID 29087512, 16876120
- Tgfb1 (transforming growth factor, beta 1): inferred by curator [TRRUST]; PMID 18007025, 29087512
- Ucp3 (uncoupling protein 3 (mitochondrial, proton carrier)): inferred by curator [TRRUST]; PMID 29087512, 16857752

Transcription factor: Ppard (peroxisome proliferator activator receptor delta)
